# JUN

Organism: Homo sapiens
Source: miEAA, NPInter mature

microRNAs (106):
- hsa-miR-29a-3p
- hsa-miR-522-3p
- hsa-miR-513c-5p
- hsa-miR-518a-3p
- hsa-miR-29c-3p
- hsa-miR-455-3p
- hsa-miR-500a-3p
- hsa-miR-4282
- hsa-miR-1253
- hsa-miR-190b-5p
- hsa-miR-219a-2-3p
- hsa-miR-1323
- hsa-miR-655-3p
- hsa-miR-889-3p
- hsa-miR-141-3p
- hsa-miR-330-3p
- hsa-miR-493-3p
- hsa-miR-429
- hsa-miR-524-3p
- hsa-miR-1972
- hsa-miR-30c-1-3p
- hsa-miR-452-3p
- hsa-miR-4294
- hsa-miR-1299
- hsa-miR-149-3p
- hsa-miR-2116-3p
- hsa-miR-7-2-3p
- hsa-miR-513a-3p
- hsa-miR-139-3p
- hsa-miR-324-3p
- hsa-miR-556-3p
- hsa-miR-570-3p
- hsa-miR-3065-3p
- hsa-miR-494-3p
- hsa-miR-1227-3p
- hsa-miR-1-3p
- hsa-miR-548o-3p
- hsa-miR-495-3p
- hsa-miR-126-3p
- hsa-miR-93-3p
- hsa-miR-590-3p
- hsa-miR-580-3p
- hsa-miR-9-3p
- hsa-miR-514b-3p
- hsa-miR-3163
- hsa-miR-940
- hsa-miR-520d-3p
- hsa-miR-30a-3p
- hsa-miR-759
- hsa-miR-200c-3p
- hsa-miR-873-5p
- hsa-miR-223-3p
- hsa-miR-514a-3p
- hsa-miR-127-3p
- hsa-miR-34a-3p
- hsa-miR-548c-3p
- hsa-miR-577
- hsa-miR-1258
- hsa-miR-612
- hsa-miR-3202
- hsa-miR-589-3p
- hsa-miR-200a-3p
- hsa-miR-182-3p
- hsa-miR-516b-3p
- hsa-miR-30b-3p
- hsa-miR-744-3p
- hsa-miR-2115-3p
- hsa-miR-24-2-5p
- hsa-miR-200b-3p
- hsa-miR-302a-3p
- hsa-miR-186-3p
- hsa-miR-216b-5p
- hsa-miR-4277
- hsa-miR-1285-3p
- hsa-miR-22-3p
- hsa-miR-7-1-3p
- hsa-miR-875-3p
- hsa-miR-224-3p
- hsa-miR-148a-3p
- hsa-miR-4330
- hsa-miR-500b-5p
- hsa-miR-29b-2-5p
- hsa-miR-342-3p
- hsa-miR-3149
- hsa-miR-4315
- hsa-miR-101-3p
- hsa-miR-335-3p
- hsa-miR-190a-5p
- hsa-miR-30d-3p
- hsa-miR-362-3p
- hsa-miR-205-3p
- hsa-miR-518c-3p
- hsa-miR-944
- hsa-miR-4311
- hsa-miR-891b
- hsa-miR-1283
- hsa-miR-144-3p
- hsa-miR-501-3p
- hsa-miR-105-3p
- hsa-miR-3123
- hsa-miR-4261
- hsa-miR-527
- hsa-miR-607
- hsa-miR-2054
- hsa-miR-890
- hsa-miR-30e-3p
